Organism: Xenopus laevis
Source: Alliance of Genome Resources disease annotations
Evidence codes: IEA electronic annotation

Associated genes (2):
- tprkb.L (TP53RK binding protein L homeolog): implicated via orthology, IEA based on TPRKB (Hsa)
- tprkb.S (TP53RK binding protein S homeolog): implicated via orthology, IEA based on TPRKB (Hsa)

Disease: Galloway-Mowat syndrome 5
A Galloway-Mowat syndrome that has material basis in homozygous mutation in the TPRKB gene on chromosome 2p13.
Identifier: DOID:0080247
Synonyms: GAMOS5; TPRKB-RELATED DISORDER
Parent terms: is a Galloway-Mowat syndrome
